# Metabolism: mitochondria: cytochrome c oxidase assembly factor

Organism: Caenorhabditis elegans
Source: WormCat

Genes (11):
- coa-1 (Cytochrome Oxidase Assembly subunits)
- coa-3 (Cytochrome c oxidase assembly factor 3)
- coa-4 (Cytochrome Oxidase Assembly subunits)
- coa-5 (Cytochrome c oxidase assembly factor 5)
- coa-6 (Cytochrome c oxidase assembly factor 6 homolog;PRORP domain-containing protein)
- coa-7 (Cytochrome c oxidase assembly factor 7 homolog)
- cox-14 (Cytochrome c oxidase assembly factor 3)
- cox-18 (Cytochrome OXidase assembly protein)
- cox-19 (CHCH domain-containing protein)
- sft-1 (SURF1-like protein)
- T23F2.2 (GRIP domain-containing protein)
